Organism: Homo sapiens
Source: Harmonizome dataset HMDB Metabolites of Enzymes
Set type: metabolite
Association: protein-metabolite associations by manual literature curation
Measurement: association by literature curation

Genes (34):
APOA1 APOA4 APOA5 APOB APOC3 APOE CD36 CEL CES1 CETP CPT1A CPT1B CPT2 DGAT1 DGAT2 LIPA LIPC LIPE LIPF LIPG LPL MGLL MOGAT1 MOGAT2 MOGAT3
MTTP P4HB PLB1 PNLIP PNLIPRP1 PNLIPRP2 PNPLA3 PNPLA4 SLC27A1

Gene set: TG(20:4(5Z,8Z,11Z,14Z)/24:1(15Z)/22:6(4Z,7Z,10Z,13Z,16Z,19Z))
Link: http://www.hmdb.ca/metabolites/HMDB54175
